Organism: Homo sapiens
Source: TISSUES (Jensen lab), knowledge channel; confidence from 1 to 5
Aspect: BrendaTissueOBO

Genes annotated directly: confidence 4, UniProtKB-RC (4):
NEK2, CFAP45, SNTN, FBXO30

Term: nasopharynx
The upper part of the throat behind the nose. An opening on each side of the nasopharynx leads into the ear.
Identifier: BTO:0000662
Parent terms: part of pharynx
Child terms with annotated genes: nasopharynx epithelium (2)
